Organism: Homo sapiens
Source: MSigDB 2026.2.Hs, GO biological process

Members (92):
MTHFD1, MTHFD2, ACSF3, OGDHL, SHMT1, ACOT4, GLUD1, GRHPR, ALDH1L2, ME1, SLC19A1, MTRR, GOT1, OGDH, IDH2, DLST, MDH2, FH, ACMSD, MDH1, ALDH1A1, GAD1, ADSS2, MDH1B, RIMKLB,
GOT2, KYNU, MTHFS, SDHB, TAT, DHFRP1, PYCR2, GPT2, ACLY, ASPA, GGT1, GCLC, DGLUCY, SLC46A1, ACOT8, L2HGDH, NIT2, GLUD2, DHFR2, ASS1, SRD5A2, NR1H4, FOLH1B, OAT, IDH1,
AASDHPPT, HOGA1, QPRT, FPGS, ALDH18A1, RIMKLA, GLS, SLC25A32, PCK2, MTHFD1L, ALDH5A1, KGD4, GLUL, ABAT, KMO, FOLR2, SDHA, BLOC1S6, ADHFE1, GOT1L1, SUCLA2, FOLH1, D2HGDH, FAHD2B, SUCLG1,
PCK1, ALDH1L1, GCLM, GAD2, PYCR1, DDO, MTHFD2L, ME3, DLD, NAGS, DHFR, HAAO, FAHD2A, FAHD1, ATIC, IDO1, PHYH

Set: GOBP_DICARBOXYLIC_ACID_METABOLIC_PROCESS
dicarboxylic acid metabolic process
Exact source: GO:0043648
